oxidoreductase activity, acting on paired donors, with incorporation or reduction of molecular oxygen, NAD(P)H as one donor, and incorporation of one atom of oxygen
Canis lupus familiaris, Gene Ontology annotations

Catalysis of an oxidation-reduction (redox) reaction in which hydrogen or electrons are transferred from NADH or NADPH and one other donor, and one atom of oxygen is incorporated into one donor.

Identifier: GO:0016709
Parent terms: is a monooxygenase activity; is a oxidoreductase activity, acting on paired donors, with incorporation or reduction of molecular oxygen
Child terms with annotated genes: N,N-dimethylaniline monooxygenase activity (7); kynurenine 3-monooxygenase activity (1); nitric-oxide synthase activity (3); 4-nitrophenol 2-monooxygenase activity (1); trimethylamine monooxygenase activity (4); ketosteroid monooxygenase activity (2); albendazole monooxygenase activity (1); hypotaurine monooxygenase activity (2); anandamide epoxidase activity (2); F-actin monooxygenase activity (3); 3-demethoxyubiquinone 3-hydroxylase (NADH) activity (1)
Aspect: molecular function
Evidence codes: IBA biological aspect of ancestor; IEA electronic annotation

Genes annotated directly (2):
- MICAL3 (microtubule associated monooxygenase, calponin and LIM domain containing 3): enables, IBA
- MICAL1 (microtubule associated monooxygenase, calponin and LIM domain containing 1): enables, IBA; IEA

Genes annotated directly: enables, IEA (5):
COQ6, COQ7, CYP26A1, CYP26B1, FMO3

Further genes annotated to more specific terms (16):
- CYP4X1 (cytochrome P450 family 4 subfamily X member 1)
- FMO5 (flavin containing dimethylaniline monoxygenase 5)
- LOC119874618 (aldo-keto reductase family 1 member D1)
- FMO2 (flavin containing dimethylaniline monoxygenase 2)
- NOS1 (nitric oxide synthase 1)
- CYP2D6
- NOS2 (nitric oxide synthase 2)
- AKR1C3 (aldo-keto reductase family 1, member C3 (3-alpha hydroxysteroid dehydrogenase, type II))
- MICAL2 (microtubule associated monooxygenase, calponin and LIM domain containing 2)
- KMO (kynurenine 3-monooxygenase)
- NOS3 (nitric oxide synthase 3)
- FMO1 (flavin containing dimethylaniline monoxygenase 1)
- LOC478994 (flavin-containing monooxygenase 5-like)
- CYP2E1 (cytochrome P450 family 2 subfamily E member 1)
- FMO4 (flavin containing dimethylaniline monoxygenase 4)
- LOC490346 (putative dimethylaniline monooxygenase [N-oxide-forming] 6)
